GO term: transepithelial chloride transport
Species: Sus scrofa
Database: Gene Ontology annotations
Description: The directed movement of chloride ions from one side of an epithelium to the other.
Identifier: GO:0030321
Parent terms: is a chloride transport; is a transepithelial transport
Aspect: biological process
Evidence codes: IBA biological aspect of ancestor; IEA electronic annotation

Genes annotated directly (1):
- CLCN7 (chloride voltage-gated channel 7): involved in, IBA; IEA

Genes annotated directly: involved in, IEA (5):
BEST1, P2RY4, SLC26A6, OSTM1, SLC12A2
